GO term: carnitine transmembrane transporter activity
Species: Canis lupus familiaris
Database: Gene Ontology annotations
Description: Enables the transfer of carnitine across a membrane. Carnitine is a compound that participates in the transfer of acyl groups across the inner mitochondrial membrane.
Identifier: GO:0015226
Synonyms: vitamin Bt transporter activity
Parent terms: is a quaternary ammonium group transmembrane transporter activity; is a modified amino acid transmembrane transporter activity
Child terms with annotated genes: (R)-carnitine transmembrane transporter activity (2)
Aspect: molecular function
Evidence codes: IEA electronic annotation

Genes annotated directly (1):
- SLC16A9 (solute carrier family 16 member 9): enables, IEA

Further genes annotated to more specific terms (2):
SLC22A1, SLC6A14
